Organism: Homo sapiens
Source: Enrichr library Azimuth Cell Types 2021
Set type: marker genes of a cell type
Resource: https://azimuth.hubmapconsortium.org/

Genes (10):
CHST9, EYA4, ITGA8, KIRREL1, LAMP5, PDGFD, PDGFRA, SFRP1, SORCS1, UNC5D

Gene list: Lamp5+ GABAergic Neuron 3 CL0000617
